GO term: methionyl glutamyl tRNA synthetase complex
Species: Caenorhabditis elegans
Database: Gene Ontology annotations
Description: A complex consisting of methionyl- and glutamyl-tRNA synthetases. The tRNA synthetases present in the complex bind to their cognate tRNAs more efficiently than they do as monomers.
Identifier: GO:0017102
Parent terms: is a protein-containing complex; part of cytoplasm
Aspect: cellular component
Evidence codes: IBA biological aspect of ancestor

Genes annotated directly (1):
- ears-1 (glutamate--tRNA ligase): part of, IBA
